Gene set: VA-ES-BJ
Species: Homo sapiens
Database: Harmonizome dataset Sanger Dependency Map Cancer Cell Line Proteomics
Description: cell line derived from Other Sarcomas Metastasis (Cell Model Passports, SIDM01179)
Link: https://cellmodelpassports.sanger.ac.uk/passports/SIDM01179
Set type: cell line
Association: gene-cell line associations by differential expression of genes across cell lines
Measurement: protein expression by mass spectrometry

Higher abundance (100):
BCL10 ZCCHC8 LIPA SDHA STK39 URB2 UXS1 TNFRSF10B CTSC SIRPA ALPK3 THBS2 CSTB PROCR HMGN4 MMP15 ELP2 PTTG1IP ARHGAP26 DAP SPATA33 ANLN DDAH2 BACC1 MRPL12
CLTCL1 SPP1 RNF149 LNPEP COX5B ACSL5 MED26 SLC39A10 CD70 BUB1B ITGB1 SIRAL1 NUB1 APP BOD1L1 NOCT FBXL20 MOV10 CDC50A ITGA3 C12orf75 SLCO4A1 MTR XTBD1 PPP1R14A
RELL1 STAT1 PSMC3IP AMFR NDUFA2 NRP2 RIF1 SPAG9 PON2 SLC39A14 CAMK2D LINC00919 PHF2 DISP2 RNF185 CDCP1 L1CAM MRPL53 CRYZ RNASET2 MRPS31 LSAMP COBLL1 UBQLN2 MMP27
IGF2R ABCC4 SIRT5 NDUFS6 EEA1 VPS37C DOK3 GLS DERL2 FDXR HSPE1 ELAC2 NPC1 SCEL LOC101928860 STAG1 GAA LAMTOR5 TXNDC12 TTYH3 GATC SYNE1 NFU1 ALDH1A1 MPZL1

Lower abundance (97):
DDX55, HSPA12A, GLUL, PGPEP1, OSGEP, AFG2B, CNST, TRIM23, INTS3, GNG8, DUS1L, XPO6, DPYSL3, NCOA1, PCYOX1, S100A4, PIK3R2, ZNF512B, LRRC1, MVD, FAM32A, AKAP8, FNTB, HMGCS1, ZBTB33,
MED29, EDIL3, DHX15, ZZZ3, NELFB, EXOSC3, GPATCH3, PPP6C, SYVN1, DES, SLC25A40, TGFB2, TP53I3, RNF25, SMARCD2, MTG2, VPS11, SCFD1, HMGN5, RCC1, STARD3NL, CEBPE, NFXL1, CHD1L, PABPN1,
KAT8, BCL11A, EXOSC2, NMNAT3, ARPC1A, CMYA5, ATP2B2, C20orf204, SLC25A22, VAMP8, ITIH2, DCAKD, RAD51AP1, GPR82, SPATA16, CXXC1, USP48, KCNH1, PBRM1, RAD18, C9orf78, MED18, RBM19, HAUS4, MEF2D,
UBE3A, DCC, SUN5, FERMT3, TGFBR2, NMNAT1, KIAA1217, CERS1, TRIP13, PRDX2, HP1BP3, RNF114, QRICH1, PSMG1, UQCRFS1, VAMP5, HACL1, GDPD3, MRS2, DPM3, GLMP, NELFA
